Set: GOBP_REGULATION_OF_DEFENSE_RESPONSE_TO_FUNGUS
Species: Mus musculus
Database: MSigDB 2026.2.Mm, GO biological process
Description: regulation of defense response to fungus
Exact source: GO:1900150

Members (7):
- Arg1 (arginase, liver)
- Fam3a (FAM3 metabolism regulating signaling molecule A)
- Pla2g5 (phospholipase A2, group V)
- Pomc (pro-opiomelanocortin-alpha)
- Spi1 (Spi-1 proto-oncogene)
- Trim62 (tripartite motif-containing 62)
- Usp15 (ubiquitin specific peptidase 15)
